Lenticonus
Homo sapiens, DisGeNET, all sources

UMLS: C0239119
Class: Congenital Abnormality

Score 0.1 to 0.3 (6):
- COL4A5 (collagen type IV alpha 5 chain)
- COL4A3 (collagen type IV alpha 3 chain)
- RDH5 (retinol dehydrogenase 5)
- PRPH2 (peripherin 2)
- RHO (rhodopsin)
- RLBP1 (retinaldehyde binding protein 1)
